microRNA: hsa-miR-374c-5p
Species: Homo sapiens
Database: DIANA-TarBase v9

Targets supported by Chimeric fragments (1):
YDJC

Targets supported by HITS-CLIP (65):
AP5M1, APLP2, ARF1, BCL11A, BHLHE22, BMPR2, CDH18, CRACD, CSRNP2, DMXL2, E2F3, EIF4A2, ENSG00000272772, EPHA7, ERBIN, ESYT2, FBXO11, FHL1, FOXG1, FOXO1, FZD3, GHITM, HIF1A, ITPR1, KAT6B,
KCND2, LARP4, LARP4B, LDLRAD4, LGR4, MAGI1, MLLT3, MNAT1, MYCBP2, MYRIP, ODC1, PGM2L1, PPTC7, PSAT1, PTPN11, PURB, RAB10, RAPGEF5, RASAL2, RBM24, RORB, SAMD4A, SENP1, SKI, SKP1,
SLC2A13, SLC7A1, SLITRK3, SMARCA1, TAOK1, TRIP11, UBA2, UQCRC2, USP15, YTHDF3, YWHAE, ZBED6, ZBTB18, ZC3H11A, ZDHHC21

Targets supported by PAR-CLIP (18):
ADGRL2, CALM2, KDM2A, YRDC, WTAP, ATP6AP2, ENSG00000260836, HSP90AB1, IPO7, SP3, ZNF644, ZNF281, AGO1, PURA, RPL5, RAC1, RPS6, RABGGTB

Targets supported by qCLASH (1):
- MT-CO1 (mitochondrially encoded cytochrome c oxidase I)
